# CAMK2B/Camk2b

Organism: Rattus norvegicus
Source: PTMsigDB
Category: kinase substrate sites curated by PhosphoSitePlus

Substrates and sites (14):
- Camk2a (calcium/calmodulin-dependent protein kinase II alpha): T286; S314; T253
- Camk2b (calcium/calmodulin-dependent protein kinase II beta): S327; T400; T287; T307; T382; T254; T334; S371; T311; S363; T320; S343; S315; T381; T401; T325; T328; S280; S331; T321; T306; T333; S397; S367; S358
- Cdc20 (cell division cycle 20): S51
- Dlgap1 (DLG associated protein 1): S389; S691; S947
- Dlgap2 (DLG associated protein 2): S1012
- Gsk3a (glycogen synthase kinase 3 alpha): S21
- Gsk3b (glycogen synthase kinase 3 beta): S9
- Lrrc7 (leucine rich repeat containing 7): S1392; T827; S826
- P97838: S930
- Ppp1r9b (protein phosphatase 1, regulatory subunit 9B): S100; S99
- Prkaa1 (protein kinase AMP-activated catalytic subunit alpha 1): T183
- Q9QUH6: S1118; S1121; S766; S1073; S765; S1114
- Shank1 (SH3 and multiple ankyrin repeat domains 1): S783
- Shank3 (SH3 and multiple ankyrin repeat domains 3): S1511; S694
